# nicotinamide riboside catabolic process

Organism: Canis lupus familiaris
Source: Gene Ontology annotations
Aspect: biological process
Evidence codes: IEA electronic annotation

The chemical reactions and pathways resulting in the breakdown of nicotinamide riboside, the product of the formation of a glycosidic bond between ribose and nicotinamide.

Genes annotated directly (1):
- PNP (purine nucleoside phosphorylase): involved in, IEA

Identifier: GO:0006738
Synonyms: N-ribosylnicotinamide catabolic process; nicotinamide riboside breakdown; nicotinamide riboside catabolism; nicotinamide riboside degradation
Parent terms: is a nicotinamide riboside metabolic process; is a pyridine nucleoside catabolic process
